# PID_PS1_PATHWAY

Organism: Rattus norvegicus
Source: MSigDB C2, Enrichment Map gene sets
Note: members projected from human orthologs

Genes (40):
Adam10, Map3k7, Dkk2, Axin1, Wnt1, Dll1, Nkd1, Nedd4, Crebbp, Dkk1, Ppp2r5d, Myc, Ccnd1, Ppard, Tle1, Fzd1, Mapk3, Aph1b, Psen1, Mapk1, Hnf1a, Gsk3b, Fbxw11, Psenen, Ctnnb1,
Apc, Nlk, Jun, Sspo, Lrp6, Notch1, Csnk2a1, Hdac1, Ncstn, Fos, Csnk1a1, Wif1, Tle5, Ctbp1, Dvl1
